Organism: Macaca mulatta
Source: Gene Ontology annotations
Aspect: biological process
Evidence codes: IEA electronic annotation

Genes annotated directly (1):
- GBP7 (guanylate binding protein 7): involved in, IEA

GO term: negative regulation of type III interferon production
Any process that stops, prevents, or reduces the frequency, rate, or extent of type III interferon production. Interferon lambda is the only member of the type III interferon found so far.
Identifier: GO:0034345
Synonyms: down regulation of type III interferon production; down-regulation of type III interferon production; downregulation of type III interferon production; negative regulation of type III IFN production
Parent terms: is a negative regulation of cytokine production; is a regulation of type III interferon production
Regulates: negatively regulates type III interferon production
